# PMC6092419-mmc2.xlsx-summary-HS Genes MAP3K14

Organism: Homo sapiens
Source: Enrichr library Rummagene kinases
Set type: gene sets mined from supplementary tables of open-access papers
Resource: https://rummagene.com/

Genes (132):
TCAF2C, UPK3BL1, CGB8, POLR2J2, CCL3L1, RAMACL, ERC2, MST1L, PDXDC1, SLX1A, RHD, KRTAP9-6, HEATR4, PDE4DIP, DEFA5, PRSS3, FRMPD2B, GTF2H2, CCL4, PRSS2, UBE2Q2, ZNF880, ELOA, HYDIN, RPL23,
CES1P1, CHRNA7, AMY1C, LGALS9, CGB3, MBD3L1, NOTCH2, NCF1, TMEM254, PRSS3P2, CGB7, PRSS1, NAIP, AQP7, CCL18, SRGAP2, BOLA2B, GTF2IRD2B, KRTAP9-8, PTPN20, BOLA2, PLA2G10, LINC02210-CRHR1, FRMPD2, RASA4B,
ACOT1, GTF2IRD2, RFPL1, LGALS9B, KANSL1, FRG1, CGB1, KRT14, NCF1B, PGA4, SPDYE4, GPRIN2, LGALS9C, EEF1A1, GTF2I, OCLN, CROCC, CGB2, CCL3L3, RFPL2, CES1, RAMAC, SLX1B, AMY2B, PCDHB13,
RFPL4A, FCGR1BP, ARHGEF5, DHFR2, PGA5, POLR2J3, RFPL3, CFHR2, GTF2H2C_2, SERF1B, GTF2H2C, AMY2A, PDXDC2P, FGF7, RASA4, DUSP22, MST1, EEF1A1P5, ACTR3B, TCAF2, RDM1, RFPL4AL1, CCL4L1, CRHR1, AMY1B,
RHCE, MAPK8IP1, PCDHB8, FCGR1A, PGA3, KRTAP9-2, KRTAP9-4, PMS2, DHFR, H2BC18, GUSB, CCL4L2, CHRFAM7A, NCF1C, ZNF322, KRTAP9-7, SERF1A, NPEPPS, KRTAP9-9, LHB, CFHR1, STAG3, KRTAP9-3, POLR2J, DRD5,
SMARCA2, CCL3, AMY1A, AQP7P3, CGB5, ACOT2, AQP7B

Study: PMC6092419
